# GOBP_CLUB_CELL_DIFFERENTIATION

Organism: Mus musculus
Source: MSigDB 2026.2.Mm, GO biological process

club cell differentiation

Members (5):
Gata6, Nfib, Nkx2-1, Rbpj, Wfdc2

Exact source: GO:0060486
